# PMC9775567-biomolecules-12-01837.nxml--TERF1 20 TERF1

Organism: Homo sapiens
Source: Enrichr library Rummagene transcription factors
Set type: gene sets mined from supplementary tables of open-access papers
Resource: https://rummagene.com/

Genes (19):
ACAT2, ACLY, ALDOA, CASP7, DDX39A, ENO2, FOXJ3, GAPDH, HMOX1, HSPH1, LDHA, MCM2, MVK, NR4A1, PLOD2, TBPL1, TPI1, WARS1, ZNF281

Study: PMC9775567
